ZNF773 (zinc finger protein 773)
Homo sapiens, ChEA3 tissue library, all tissues

Content: genes co-expressed with the factor in samples of this tissue

Co-expressed genes (300):
OLA1P3, RP11-10O17.1, ASPA, CLN5, TIGD1, FBXO15, WTIP, CFAP69, INO80C, CCDC169, CCDC122, RP11-455G16.1, HTN1, HLA-L, LDHAL6CP, PDE6A, SFXN2, INTU, RP11-307A17.2, SPATA6L, CYB5R5, AL023806.1, AP002962.1, ANKLE1, PCDHA4,
FRK, AC008072.1, FAM228B, ZNF37BP, RPAP2, ASB3, KCNV1, ZNF37A, NXNL2, MCF2L2, CCDC30, EPPIN, TRIM73, ACOT11, CCDC125, USHBP1, SAG, RP11-646I6.3, ZBTB8B, ZNF670-ZNF695, OPRD1, ZDHHC15, ADAM32, ZNF519, EFCAB3,
SHISA9, TMEM212, LINC02898, DYNAP, PPP5D1P, RP11-551L14.4, ZNF471, RP11-44F14.1, TEX9, CEP43, ZNF557, ZNF382, CTC-281F24.3, ALG11, AP003068.18, POTEC, ZC3H11D, LHFPL5, C2orf92, AC156455.2, TCF23, GLIPR1L2, IGFL4, PGBD2, MYLK3,
TMEM182, ZNF675, TPH2, GALR1, RP11-153M7.3, RP11-346I3.2, TRAPPC3L, ZNF26, TOGARAM2, SCART1, PCDHGA8, MTRFR, ZNF793, TCAF2, SRD5A1, POU5F2, ZNF527, NUGGC, KIAA2012, RP11-111M22.2, TMC2, CA5A, PCDHB1, NOPCHAP1, B4GALNT2,
ATP10B, SLFN12L, CRYBB2P1, ADAMTSL3, ERVW-1, ODF2L, MPV17L, ZNF667, RP11-169L17.3, TMEM213, FGF13, AP4S1, FOXL2NB, RP5-1000K24.2, PKD1L2, GSTO2, C12orf60, GRAMD4P3, REXO1L1P, FAM47E, CCDC38, METTL6, LRIG2, SLC14A2, RP11-749H20.3,
STPG1, PRDM7, AC000367.1, CTD-2554C21.2, FAM241A, TTC7B, C2orf81, OR7D2, NPFFR1, SEC14L6, ZNF419, ACOXL, BCAS4, ZNF233, CFAP92, ZNF347, HELB, ZNF774, EFCAB6, CYP46A1, FSIP2, HCAR1, CATSPERB, CCDC90B, RP11-15G8.1,
ZNF99, ZSCAN30, WHAMMP3, ZNF891, ZBTB8A, RP1-76C18.1, ATP9B, KIAA1328, AKR1B15, EYS, P2RX5-TAX1BP3, APOL4, SHC4, F2RL3, TCTN1, KCNE4, RP11-536C10.3, RP5-1063M23.3, HINFP, KIR3DX1, YWHAQP5, CRX, ASB4, RSPRY1, MORN3,
PDE12, XRCC2, C12orf76, DMAC2L, PDCD6IPP2, AP006285.1, AP006285.2, FBXO48, MDM4, SLC27A5, MIPOL1, AP5S1, GLB1L3, RAD52, CYB5R4, KYNU, MAGI2, HTN3, ZNF8, ADGRD2, TSLIG3C, C4orf36, FAM221A, HSD17B2, MBD5,
RP11-484L7.2, RP11-74M13.4, EFHC1, SULT1C5P, ARHGAP28, ZNF674, TMEM105, CTD-2521M24.4, ZNF568, SPTLC3, CACNB4, CATSPER2, RP11-454F8.2, AC016712.1, MARCKSL1P2, CFL1P1, HNRNPA1P54, EFCAB12, AC110926.4, CNR2, RP11-286N22.8, RP11-2I17.1, DOCK8-AS1, AGO3, TEX35,
IQCF3, ASTN2, ABCA9, IDO2, SZT2, ZNF665, CSTPP1, FFAR4, PAAF1, FCRL5, KCNMB1, ZNF529, ZNF224, RASEF, ASB18, TCEANC2, WDPCP, CEACAM22P, RP11-229P13.2, CFAP74, C1orf167, PRSS27, POLN, KCNG4, RP11-124L9.2,
RP11-526A4.1, CATIP, WFDC1, RGPD5, LRRC57, EFCAB11, SULT1B1, XKR5, FAM227A, CYSLTR1, ZNF626, WWOX, RP11-568K15.1, CABP4, GSG1, ZNF621, OTUD6A, ZNF264, RP11-617J18.1, RPL10AP3, RP11-453N18.1, SCIN, INSL6, ADAM29, BSND,
GPR137C, HAUS3, ZNF835, ZNF385C, KLRD1, RILPL1, CNTLN, RAD51D, CFAP221, CAPS2, ZNF814, TMEM106B, GYG2P1, ARL17A, TTC34, SUZ12P1, EFCAB5, ATP1A4, ZFP92, ZNF713, ZNF791, RP11-483G21.3, PHC3, RSKR, ZNF442
